Organism: Homo sapiens
Source: Orphanet rare diseases and associated genes

Associated genes (1):
- MYO18B (myosin XVIIIB): disease-causing germline mutation(s) (loss of function), PMID:25748484

Disease: Klippel-Feil anomaly-myopathy-facial dysmorphism syndrome
A rare genetic disease characterized by the association of Klippel-Feil anomaly (fusion of the cervical spine), myopathy, hypotonia, short stature, microcephaly, and facial dysmorphism (including low-set ears, bulbous nose, long philtrum, high-arched palate, and low posterior hairline, among others). Cardiac abnormalities and various skeletal anomalies (such as pectus excavatum or clinodactyly) have also been reported.
Identifier: ORPHA:447974
Parent terms: is a Dysostosis with predominant vertebral and costal involvement; is a Congenital myopathy
